Organism: Mus musculus
Source: Enrichr library MGI Mammalian Phenotype Level 4 2024
Set type: genes associated with a phenotype
Resource: http://www.informatics.jax.org/

Genes (24):
- Nlrp6 (NLR family, pyrin domain containing 6)
- Gria1 (glutamate receptor, ionotropic, AMPA1 (alpha 1))
- Chrnb2 (cholinergic receptor nicotinic beta 2 subunit)
- Nos3 (nitric oxide synthase 3, endothelial cell)
- Pogz (pogo transposable element with ZNF domain)
- Rps6ka3 (ribosomal protein S6 kinase A3)
- Limk1 (LIM domain kinase 1)
- Arx (aristaless related homeobox)
- Grm5 (glutamate receptor, metabotropic 5)
- Mapt (microtubule-associated protein tau)
- Fmr1 (fragile X messenger ribonucleoprotein 1)
- Homer2 (homer scaffolding protein 2)
- Mecp2 (methyl CpG binding protein 2)
- Slc18a2 (solute carrier family 18 (vesicular monoamine), member 2)
- Gpr6 (G protein-coupled receptor 6)
- Lpar5 (lysophosphatidic acid receptor 5)
- Wfs1 (wolframin ER transmembrane glycoprotein)
- Fez1 (fasciculation and elongation protein zeta 1)
- Th (tyrosine hydroxylase)
- Gnai1 (G protein subunit alpha i1)
- Eif4ebp2 (eukaryotic translation initiation factor 4E binding protein 2)
- Atxn1 (ataxin 1)
- Ehmt1 (euchromatic histone methyltransferase 1)
- Gpr88 (G-protein coupled receptor 88)

Gene list: Abnormal Associative Learning MP:0002062
